# YTHDF3

Organism: Homo sapiens
Source: miEAA, miRTarBase mature

microRNAs (26):
hsa-miR-124-5p, hsa-miR-137-3p, hsa-miR-3152-3p, hsa-miR-3609, hsa-miR-3620-3p, hsa-miR-4255, hsa-miR-4282, hsa-miR-4311, hsa-miR-4436b-3p, hsa-miR-4496, hsa-miR-4632-5p, hsa-miR-4709-3p, hsa-miR-4796-3p, hsa-miR-5010-3p, hsa-miR-513c-5p, hsa-miR-514b-5p, hsa-miR-539-5p, hsa-miR-548ah-5p, hsa-miR-595, hsa-miR-6513-3p, hsa-miR-6735-5p, hsa-miR-6802-3p, hsa-miR-6865-3p, hsa-miR-6879-3p, hsa-miR-6879-5p,
hsa-miR-7843-5p
